# SLC12A2

Organism: Homo sapiens
Source: miEAA, miRTarBase mature

microRNAs (15):
hsa-let-7c-5p, hsa-miR-16-5p, hsa-miR-190a-3p, hsa-miR-30a-5p, hsa-miR-329-3p, hsa-miR-362-3p, hsa-miR-3941, hsa-miR-4719, hsa-miR-4789-5p, hsa-miR-5011-5p, hsa-miR-5580-3p, hsa-miR-603, hsa-miR-6504-3p, hsa-miR-8485, hsa-miR-935
